46,XX sex reversal 4
Homo sapiens, GenCC gene-disease validity submissions

Identifier: MONDO:0060489

Genes (1):
- NR5A1 (nuclear receptor subfamily 5 group A member 1): strong (autosomal dominant, Labcorp Genetics (formerly Invitae)) PMID:27490115 PMID:27610946
